# protein phosphatase activator activity

Organism: Homo sapiens
Source: Harmonizome dataset GO Molecular Function Annotations 2025
Set type: molecular function
Association: gene-molecular function associations from curated gene annotations
Measurement: association by literature curation

Increases the activity of a protein phosphatase, an enzyme which catalyzes of the removal of a phosphate group from a protein substrate molecule. (Gene Ontology, GO_0072542)

Genes (22):
- PPP2R5E (protein phosphatase 2 regulatory subunit B'epsilon)
- IGFBP3 (insulin like growth factor binding protein 3)
- CD33 (CD33 molecule)
- PPP4R3A (protein phosphatase 4 regulatory subunit 3A)
- PPP2R5C (protein phosphatase 2 regulatory subunit B'gamma)
- GNA12 (G protein subunit alpha 12)
- PPP1R15A (protein phosphatase 1 regulatory subunit 15A)
- CALM1 (calmodulin 1)
- VCAN (versican)
- PHACTR4 (phosphatase and actin regulator 4)
- PPP4R3B (protein phosphatase 4 regulatory subunit 3B)
- HSP90AB1 (heat shock protein 90 alpha family class B member 1)
- AMBRA1 (autophagy and beclin 1 regulator 1)
- TIPRL (TOR signaling pathway regulator)
- PPP4R3C (protein phosphatase 4 regulatory subunit 3C)
- PPP2R5B (protein phosphatase 2 regulatory subunit B'beta)
- PPP2R5A (protein phosphatase 2 regulatory subunit B'alpha)
- PTPRA (protein tyrosine phosphatase receptor type A)
- CALM2 (calmodulin 2)
- B3GAT3 (beta-1,3-glucuronyltransferase 3)
- PPP2R5D (protein phosphatase 2 regulatory subunit B'delta)
- CALM3 (calmodulin 3)

Link: http://amigo.geneontology.org/amigo/term/GO:0072542
